# GNF-PF-1399

Organism: Homo sapiens
Source: DGIdb

Targets (7):
- HTT (huntingtin): DTC
- APOBEC3F (apolipoprotein B mRNA editing enzyme catalytic subunit 3F): DTC
- APOBEC3G (apolipoprotein B mRNA editing enzyme catalytic subunit 3G): DTC
- EHMT2 (euchromatic histone lysine methyltransferase 2): DTC
- STAT3 (signal transducer and activator of transcription 3): DTC
- MAPT (microtubule associated protein tau): DTC
- NFE2L2 (NFE2 like bZIP transcription factor 2): DTC
